Organism: Macaca mulatta
Source: Gene Ontology annotations
Aspect: biological process
Evidence codes: IBA biological aspect of ancestor; IEA electronic annotation

Genes annotated directly (1):
- MCL1 (MCL1 apoptosis regulator, BCL2 family member): involved in, IBA; IEA

Genes annotated directly: involved in, IBA (10):
- BCL2L1 (BCL2 like 1)
- BAX (BCL2 associated X, apoptosis regulator)
- CASP2 (caspase 2)
- BAK1 (BCL2 antagonist/killer 1)
- BCL2L10 (BCL2 like 10)
- LOC114675515
- BCL2A1 (BCL2 related protein A1)
- LOC713572
- BOK (BCL2 family apoptosis regulator BOK)
- BCL2 (BCL2 apoptosis regulator)

Genes annotated directly: involved in, IEA (4):
- GSK3B (glycogen synthase kinase 3 beta)
- ITGAV (integrin subunit alpha V)
- MOAP1 (modulator of apoptosis 1)
- ERBB3 (erb-b2 receptor tyrosine kinase 3)

GO term: extrinsic apoptotic signaling pathway in absence of ligand
The series of molecular signals in which a signal is conveyed from the cell surface to trigger the apoptotic death of a cell. The pathway starts with withdrawal of a ligand from a cell surface receptor, and ends when the execution phase of apoptosis is triggered.
Identifier: GO:0097192
Synonyms: extrinsic apoptotic signalling pathway in absence of ligand
Parent terms: is a signal transduction in absence of ligand; is a extrinsic apoptotic signaling pathway
